Follicular thyroid carcinoma
Homo sapiens, DisGeNET, curated associations

UMLS: C0206682
Class: Neoplastic Process

Associated genes (5):
- THRB (thyroid hormone receptor beta): score 0.53; CTD; 1 papers
- NRAS (NRAS proto-oncogene, GTPase): score 0.50; CGI; 0 papers
- HRAS (HRas proto-oncogene, GTPase): score 0.43; CGI; 0 papers
- KRAS (KRas proto-oncogene, GTPase): score 0.36; CTD; 1 papers
- DIRAS3 (DIRAS family GTPase 3): score 0.30; GENOMICS_ENGLAND; 1 papers
